Organism: Homo sapiens
Source: DisGeNET, all sources
Class: Neoplastic Process

Score 0.3 or more (116):
TP53, CTNNB1, PIK3CA, ABL1, ALOX5, ALOX12B, APC, BIRC5, APOA1, APOE, AZGP1, CCND1, BCL2, CEACAM1, CA1, CA2, DDR1, CASP8, RUNX3, CDKN1C, CDKN2A, CKB, CCN2, CYP2A6, CYP2E1,
CYP19A1, CYP26A1, DAPK1, ACE, DNMT1, EEF2, EGF, EGFR, ENO1, ERBB2, ESR1, ESR2, EFEMP1, FGF9, MTOR, GAST, GAGE1, GPX3, GRB7, HOXA10, HSPA8, HSPD1, ID3, IFNA1, IL1B,
CXCL8, KCNQ1, KDR, KRAS, KRT8, MET, MKI67, KMT2A, MMP14, MPP1, MUC2, MYC, NFKB1, NOS3, NPPA, OGG1, PAWR, PCNA, PGAM1, PGR, PHB1, SERPINA1, PLAU, PPARG, PRKD1,
PRL, PTEN, PTGER1, PTGS2, PTPN11, RARB, ROBO1, SMARCC1, SOD2, SPP1, STAT3, STAT5A, STK11, SYCP1, TCF7L2, TGFB1, TNF, TPM3, TYRP1, UGT2B17, VEGFA, NCOA3, ARID1A, TP63, TNFRSF10A,
NR1I2, SELENBP1, CYP7B1, MSLN, RAMP2, RASSF1, PYCARD, PLCE1, GMPR2, GHRL, KRT20, GKN1, KMT2C, HRH4, FAT4, VTI1A

Score below 0.1, mostly text-mined (7):
MYB, PIK3CB, PIK3CD, PIK3CG, SPN, TLE1, LEF1

Disease: Adenocarcinoma, Basal Cell
UMLS: C0205641
